Organism: Homo sapiens
Source: Probes & Drugs

Targets (4):
- HTR1A (5-hydroxytryptamine receptor 1A): cellular pActivity 6.93
- SLC6A2 (solute carrier family 6 member 2): cellular pActivity 7.68
- SLC6A3 (solute carrier family 6 member 3): cellular pActivity 7.89
- SLC6A4 (solute carrier family 6 member 4): cellular pActivity 6.5

Compound: PD181590
